Organism: Homo sapiens
Source: Harmonizome dataset GO Biological Process Annotations 2025
Set type: biological process
Association: gene-biological process associations from curated gene annotations
Measurement: association by literature curation

Genes (82):
- ALOX15B (arachidonate 15-lipoxygenase type B)
- ANGEL2 (angel homolog 2)
- BARD1 (BRCA1 associated RING domain 1)
- BMP2 (bone morphogenetic protein 2)
- BMP4 (bone morphogenetic protein 4)
- BMP7 (bone morphogenetic protein 7)
- BRCA1 (BRCA1 DNA repair associated)
- BRINP1 (BMP/retinoic acid inducible neural specific 1)
- BRINP2 (BMP/retinoic acid inducible neural specific 2)
- BRINP3 (BMP/retinoic acid inducible neural specific 3)
- BTG3 (BTG anti-proliferation factor 3)
- CDK5RAP1 (CDK5RAP1 mitochondrial tRNA methylthiotransferase)
- CDK6 (cyclin dependent kinase 6)
- CDKN1B (cyclin dependent kinase inhibitor 1B)
- CDKN1C (cyclin dependent kinase inhibitor 1C)
- CDKN2A (cyclin dependent kinase inhibitor 2A)
- CDT1 (chromatin licensing and DNA replication factor 1)
- CREB3L4 (cAMP responsive element binding protein 3 like 4)
- DUSP12 (dual specificity phosphatase 12)
- ETS1 (ETS proto-oncogene 1, transcription factor)
- FBXO43 (F-box protein 43)
- FOXC1 (forkhead box C1)
- GAS1 (growth arrest specific 1)
- GATA3 (GATA binding protein 3)
- GMNC (geminin coiled-coil domain containing)
- GMNN (geminin DNA replication inhibitor)
- GPER1 (G protein-coupled estrogen receptor 1)
- HECA (HECA ribonucleoprotein granule regulator)
- HEXIM2 (HEXIM P-TEFb complex subunit 2)
- HHEX (hematopoietically expressed homeobox)
- HOXC9 (homeobox C9)
- HOXD10 (homeobox D10)
- HPGD (15-hydroxyprostaglandin dehydrogenase)
- HTRA2 (HtrA serine peptidase 2)
- IL10 (interleukin 10)
- INCA1 (inhibitor of CDK, cyclin A1 interacting protein 1)
- INHA (inhibin subunit alpha)
- IPO5 (importin 5)
- IPO7 (importin 7)
- LATS1 (large tumor suppressor kinase 1)
- LATS2 (large tumor suppressor kinase 2)
- LILRB1 (leukocyte immunoglobulin like receptor B1)
- MAD2L1 (mitotic arrest deficient 2 like 1)
- MCIDAS (multiciliate differentiation and DNA synthesis associated cell cycle protein)
- MEN1 (menin 1)
- MYOCD (myocardin)
- NHERF1 (NHERF family PDZ scaffold protein 1)
- NLRP2B (NLR family pyrin domain containing 2B)
- NPPC (natriuretic peptide C)
- NR2F2 (nuclear receptor subfamily 2 group F member 2)
- NR4A1 (nuclear receptor subfamily 4 group A member 1)
- NUDT6 (nudix hydrolase 6)
- NUPR1 (nuclear protein 1, transcriptional regulator)
- NUPR2 (nuclear protein 2, transcriptional regulator)
- PML (PML nuclear body scaffold)
- PPP1R13B (protein phosphatase 1 regulatory subunit 13B)
- PROC (protein C, inactivator of coagulation factors Va and VIIIa)
- PTEN (phosphatase and tensin homolog)
- PTPN3 (protein tyrosine phosphatase non-receptor type 3)
- PTPRK (protein tyrosine phosphatase receptor type K)
- RB1 (RB transcriptional corepressor 1)
- RHOB (ras homolog family member B)
- RNF167 (ring finger protein 167)
- RPS6KA2 (ribosomal protein S6 kinase A2)
- RRP8 (ribosomal RNA processing 8)
- RUNX3 (RUNX family transcription factor 3)
- SCRIB (scribble planar cell polarity protein)
- SIPA1 (signal-induced proliferation-associated 1)
- SIRT1 (sirtuin 1)
- SUV39H1 (SUV39H1 histone lysine methyltransferase)
- TAF6 (TATA-box binding protein associated factor 6)
- TENT5B (terminal nucleotidyltransferase 5B)
- TFAP4 (transcription factor AP-4)
- TGFB1 (transforming growth factor beta 1)
- THAP5 (THAP domain containing 5)
- TP53BP2 (tumor protein p53 binding protein 2)
- TP53I13 (tumor protein p53 inducible protein 13)
- TRIM35 (tripartite motif containing 35)
- TSC22D2 (TSC22 domain family member 2)
- TSPYL2 (TSPY like 2)
- ZBTB17 (zinc finger and BTB domain containing 17)
- ZNRF4 (zinc and ring finger 4)

Gene list: negative regulation of cell cycle
Any process that stops, prevents or reduces the rate or extent of progression through the cell cycle. (Gene Ontology, GO_0045786)
Link: http://amigo.geneontology.org/amigo/term/GO:0045786
